Gene list: KEGG_NON_SMALL_CELL_LUNG_CANCER
Species: Homo sapiens
Database: MSigDB 2026.2.Hs, KEGG legacy pathways
Description: Non-small cell lung cancer. Non-small-cell lung cancer (NSCLC) accounts for approximately 80% of lung cancer and represents a heterogeneous group of cancers, consisting mainly of squamous cell (SCC), adeno (AC) and large-cell carcinoma. Molecular mechanisms altered in NSCLC include activation of oncogenes, such as K-RAS and c-erbB-2, and inactivation of tumorsuppressor genes, such as p53, p16INK4a, RAR-beta, and RASSF1. Point mutations within the K-RAS gene inactivate GTPase activity and the p21-RAS protein continuously transmits growth signals to the nucleus. Overexpression of c-erbB-2 or EGFR leads to a proliferative advantage. Inactivating mutation of p53 can lead to more rapid proliferation and reduced apoptosis. The protein encoded by the p16INK4a inhibits formation of CDK-cyclin-D complexes by competitive binding of CDK4 and CDK6. Loss of p16INK4a expression is a common feature of NSCLC RAR-beta is a nuclear receptor that bears vitamin-A-dependent transcriptional activity. RASSF1A is able to form heterodimers with Nore-1, an RAS effector.Therefore loss of RASSF1A might shift the balance of RAS activity towards a growth-promoting effect.
Exact source: hsa05223

Members (54):
PLCG2, AKT2, CDKN2A, GRB2, TGFA, E2F3, EGFR, PIK3R1, PLCG1, PIK3CB, CASP9, RXRB, PIK3R3, RB1, RXRG, RASSF5, RARB, FOXO3, MAPK3, TP53, PIK3CA, AKT3, EGF, CDK4, KRAS,
PRKCA, FHIT, RXRA, PRKCB, SOS1, CCND1, AKT1, RASSF1, PIK3CD, PIK3R2, ERBB2, ARAF, E2F1, BAD, RAF1, PIK3CG, E2F2, NRAS, PRKCG, STK4, MAP2K1, CDK6, PIK3R5, HRAS, SOS2,
PDPK1, MAPK1, BRAF, MAP2K2
